Organism: Homo sapiens
Source: Orphanet rare diseases and associated genes

Associated genes (1):
- PIK3CA (phosphatidylinositol-4,5-bisphosphate 3-kinase catalytic subunit alpha): disease-causing somatic mutation(s), PMID:24782230

Disease: Macrodactyly of toes, unilateral
Identifier: ORPHA:295243
Parent terms: is a PIK3CA-related overgrowth spectrum disorder; is a Macrodactyly of toes
